GO term: positive regulation of protein K63-linked ubiquitination
Species: Macaca mulatta
Database: Gene Ontology annotations
Description: Any process that activates or increases the frequency, rate or extent of protein K63-linked ubiquitination.
Identifier: GO:1902523
Synonyms: positive regulation of protein K63-linked polyubiquitination; up regulation of protein K63-linked polyubiquitination; up regulation of protein K63-linked ubiquitination; up-regulation of protein K63-linked polyubiquitination; up-regulation of protein K63-linked ubiquitination; upregulation of protein K63-linked polyubiquitination
Parent terms: is a regulation of protein K63-linked ubiquitination; is a positive regulation of protein polyubiquitination
Regulates: positively regulates protein K63-linked ubiquitination
Aspect: biological process
Evidence codes: IEA electronic annotation

Genes annotated directly: involved in, IEA (9):
UBE2N, CUL3, KCTD10, RIPK2, PTPN22, NOD2, UBE2V2, DDX3X, BIRC2
